Organism: Homo sapiens
Source: Enrichr library Rummagene signatures
Set type: gene sets mined from supplementary tables of open-access papers
Resource: https://rummagene.com/

Labelled up (10):
NCK2 POLR2E POMC PPP1CA SSBP3 SUSD4 TAF9 TCF7 TNFSF13 TRIM6

Gene list: PMC6547541-13059 2019 1713 MOESM2 ESM.xlsx-Betw UP-Unnamed 44
Study: PMC6547541
